Organism: Homo sapiens
Source: Harmonizome dataset TISSUES Text-mining Tissue Protein Expression Evidence Scores
Set type: tissue
Association: protein-tissue associations from automated text-mining of biomedical literature
Measurement: association by text-mining

Genes (1315):
TRPV1, NGF, TAC1, TRPA1, CALCA, NF1, BDNF, NTF3, PMP22, TRPM8, NPS, SCN10A, MPZ, GDNF, MAG, P2RX3, CNTF, NGFR, TRPM1, GRM6, GAL, CALB1, NTF4, RCVRN, SCN8A,
GAP43, POU4F1, NF2, NRG1, TH, ARTN, CALB2, TRPV2, ATF3, NYX, SCN3A, NPY, BCS1L, ASIC3, VSX2, NEUROG1, MBP, TRPV4, CNGA2, TRPV3, AKR1B1, PRX, KNG1, PVALB, TMTC1,
ASIC2, NRTN, SCN9A, SEMA3A, CHAT, VSX1, P2RX4, CNGA4, ASIC1, ANK1, SOX10, FOS, GFAP, GJB1, ENO2, EGR2, CST7, MRGPRD, TACR1, B3GAT1, GRIA4, SYP, ADCY2, SST, P2RX2,
GPR179, ASCL1, PNPLA6, TTR, DAG1, ACHE, F2RL1, GAN, CNGB1, RHO, INS, OPRM1, BSN, CALM3, CALM2, CALM1, FGF2, RGS11, CNTNAP1, ANO2, MTMR2, SCN11A, POU4F2, JUN, FN1,
CCK, ATOH1, GDF5, ROBO2, MYO7A, MRGPRX1, MARCHF7, GJD2, VIP, DST, DNAH8, RS1, SLC17A7, NEUROD1, CTBP2, CNR1, NCAM1, ISL1, POU4F3, IL6, NOTCH1, TNF, EDA, STOML3, NES,
GRB2, RGS9BP, HCN1, MAP1B, IGF1, KCNA1, NEFM, NEFH, AIF1, GDAP1, GNB5, PMP2, KCNQ2, KCNA2, CACNA1H, LAMA2, OPN4, NRP1, LGALS4, SLC1A7, EGFLAM, DNM2, PDYN, SCN4A, PLXNA4,
SLC17A8, PSPN, GUCY2D, CASP3, AKT1, TNC, GAD2, ADCYAP1, PAX3, L1CAM, GRIK1, FSCN1, CREB1, CLDN1, GALC, HCN4, CDH23, GRIA1, RET, GLB1, CLDN7, LAMB2, NEFL, ERBB3, LGI4,
RUNX1, BCHE, RGS7, DHH, NFASC, MNX1, EBF1, CNGA3, FGF1, PRNP, HCN2, RIC8B, TP53, CRX, TRPM5, DSCAM, KIRREL2, SYN1, LGALS1, IL1B, NTS, SLC1A2, GNAT3, ANO1, CD34,
GLDN, NTRK1, P2RX1, NEUROD4, CAMP, ARHGEF10, NEUROG2, GALR2, PCDH15, LGI1, CACNA1B, FGFR1, CABP5, CNP, ALB, CNTN2, POU3F1, HCFC1, SBF2, FXN, ACP3, GLRA3, CDH2, SLC17A6, RBFOX3,
NPHP4, PIEZO2, LRIT3, DYNC1H1, RUNX3, CCL2, DBH, NPR1, MRGPRX3, CFAP126, POMC, SLC18A3, GABBR1, FAAH, TSPO, FUT4, TGFB1, DMD, SPTLC1, CSPG5, KCNK18, HTR3A, CACNA1F, STMN2, CREB3,
PENK, CHRNA4, CREBZF, ESPN, USH1C, RFX1, PLCB2, CCR2, STOM, GUCY2C, KCNA4, MTM1, GARS1, NMNAT2, ADCY3, FEZF1, GRIN2B, SOX2, FIG4, TAP1, DPYSL2, TUBA1A, ARSA, RAX2, P2RY2,
NDUFB11, GRM1, IARS1, P2RX7, OTX2, SLC2A1, OMG, TLE1, SMARCB1, APOD, DNAAF10, PCNA, ERBB2, RTP2, ALPP, SOX3, PHOX2A, STAT3, KCNK4, SPRR1A, CADM4, AVIL, BAX, NOTCH3, MRGPRX2,
SLC1A3, NTRK2, SERPINE2, KLF7, NMT1, GPHN, CNTFR, CD68, DES, LMNA, GCDH, GRP, RTN4R, CD44, UTRN, PNOC, NAV1, MMP9, DECR1, NINJ1, STAC2, APOE, SHH, EGR3, TRPC1,
CAPNS1, BMP4, BEX2, FOXI1, RTN4RL2, GRM5, UNC5B, AQR, EBF2, THY1, NOTCH4, ERBB4, NDRG1, ELAVL3, PLXDC1, BARHL1, SS18, CD4, BEX1, DPYSL5, GNRH1, MTOR, AGER, KDM1A, CACNA1A,
NOS1, CX3CR1, TNXA, PTGS2, TNXB, KCNA6, DNTT, TNFRSF1A, MAP2, NAB2, CDK5, P2RY6, GLUL, GRM7, PAX6, EGR1, KCNS1, SH3TC2, GRM4, VEGFA, PICK1, CPLX3, CLDN5, PCP2, SIX1,
PTEN, TRPC4, GRXCR2, DNAH14, DNAH12, FAT1, EYA1, VEZF1, TPRA1, DDX27, SLC12A6, GJB2, ESCO2, PTN, SRC, SYT2, MKS1, DXO, ADAM22, SOD2, PLP1, GNAO1, SOX11, PITPNM1, B9D2,
USH1G, BHLHE23, MDK, NRCAM, DNAH9, FKBP1A, MRGPRE, TLX3, PKD2L1, GNA15, NETO1, SARM1, CDKN2A, EGFR, SUCLG2, GNA11, KCNK2, ABCA2, CCR10, GFRA3, DCTN1, GJC1, OPRK1, GJA1, MYCBP2,
NPHP1, BHLHE22, GRIN2A, SULT2B1, LITAF, CD79A, SDF4, OR6Y1, GALR1, NRN1, MFN2, S100B, FRS2, SEMA6A, NOS3, KIF5A, BBS4, MECOM, SACS, MRGPRX4, MTMR10, DNAH5, SDHD, ELAVL2, MGAM,
SEMA3F, GNGT2, FNBP1L, SMUG1, INSR, IL31, CABP1, KLF10, LHX3, POU3F2, TRPC3, TNFRSF1B, INA, PTPRS, CFAP97, GRM2, LIFR, NID1, NFIC, LAS1L, LHX2, NFIX, NTN1, UMODL1, TRPM3,
PTGER4, NMNAT1, HSPB8, EPHA5, NAB1, NTSR1, CPLX4, SNAP23, CEP290, MAPT, TPSG1, SCN2A, NCAN, NRP2, BACE1, TACR2, ETV4, ALLC, SRGAP2, COPRS, EIF2AK3, GJB6, MAPK3, ATXN3, TYRO3,
CRCP, BMP2, METTL13, KCNT2, OTUD7A, DLL1, SCG2, TAMALIN, ICAM1, MORN4, KCNC4, CRH, CDH8, CELSR3, PIEZO1, ZNF423, KCNQ4, NTRK3, ASIC4, EYA4, SEMA6D, FEZF2, BDKRB2, RB1, EYA2,
UNC119B, PTPRZ1, PRPH, NRL, EFNA5, ALPG, TSPEAR, LAMA4, GRK3, LGALS3, ALPL, MAL, S100A5, SCGN, RAC1, HSPA4, TRARG1, DLX5, TRPC5, TRPC7, GFRA1, TRIOBP, PRKN, FGD4, HMOX2,
CXCR4, LCMT2, SLC6A1, OR3A1, FGFR4, RGS3, SLITRK6, PDGFRA, HRH1, CREB3L4, TULP1, GPC1, PDE6B, LAMC1, RAC3, CUX2, S100A6, KIRREL3, MMP2, CDH6, ANK3, REG3A, KIF3A, DSCAML1, EBF3,
CXCL12, TJP1, GAD1, CRYGD, TLR4, NECTIN1, IQCB1, REG3G, CADM3, CACNA2D1, C7, KNCN, MDM2, SCOC, SNAP25, BCL2L1, STX4, SORD, SDC2, NEDD4L, SYNPR, ROBO1, HLA-B, MPP4, DPYSL3,
GCG, PSAP, NSMF, PPEF1, OLFM2, PKD2, GRIN2D, RIPK4, DRAXIN, ELAVL4, HSPB1, MLANA, KCNMA1, SCARB2, CHGA, FAF1, APLP2, TRPM4, INSRR, RCOR1, TMEM59L, HBA2, VAPA, CTF1, KCNK12,
EDN1, PLXNA1, ESR1, KIF1B, MME, MUSK, EZR, NOG, HMMR, SRGAP3, PKD1P6, KCNJ10, ROBO3, IL10, THOC2, GNG13, HCN3, ECEL1, IGHMBP2, PLXNA3, ATP1B2, PDGFB, RAMP1, OR2W3, TAP2,
EDNRB, TOP2A, TUBG1, NXNL2, RGS6, CCKBR, TRPM7, NELL2, VCAN, SYT1, RPGR, NPTXR, PLCXD3, PKD1, SLC60A1, MPO, AP2B1, PARP1, HBA1, BCAN, EIF4G2, FGF8, NOP53, RTN4, SPAG1,
MAPK8, GSN, AQP4, EPHB1, AQP1, SNCG, ATOH7, PRKG1, PRKAR1A, AMIGO3, AR, GDAP1L1, CALD1, PTGIR, PACS1, PPY, KCNK9, RAB11FIP4, SALL3, MCM8, YARS1, HPX, CCND1, JAK2, SQLE,
SMN2, CX3CL1, GPR135, CLDN9, SLC12A7, EPB41L2, HRAS, RDX, HMGA2, ACTG1, ANXA2, WNK1, STAP2, FGFR2, MECP2, EPOR, CA2, COA8, DHX15, OCLN, PLA2G6, P2RY14, MEGF8, GLRA2, RAP1GAP,
CDC42, CPEB1, REEP1, ITGAM, CTSA, TRPC6, ASIC5, FA2H, PANX1, MLLT1, ZNRF1, MMACHC, MYO3A, DOK4, MRGPRF, ATAD5, C1QC, OSMR, POU3F4, PROX1, DLG3, ELK4, VGF, KCNJ11, GNAT1,
ELP1, MSN, BMP7, SOCS2, CDKN1B, FOXS1, BBS2, ADGRG6, FZD3, RTTN, ATF5, B3GNT1, SPON1, OLIG2, CEP131, CD36, GRIA2, TXLNA, OR4N4, MXD4, IPCEF1, SCARB1, KIF1A, DPY19L1, MMD,
COPA, STX3, ACTB, JAM3, CALR, RELN, HSP90AA1, CLEC2B, PLAAT5, CRMP1, CTNNA2, CBLN2, TTC34, PCDH11Y, NIPA1, CLEC10A, ANOS1, KIF5B, PDE1C, DICER1, UNC119, SUCLG1, TYR, IRX5, AMPH,
KCNQ3, OCM, SIX4, PTCH1, CASP9, CDK4, KCNJ14, XYLT1, IFT88, PCDH11X, CCKAR, DAND5, DNAJC5, MYO1H, PTPN3, SUZ12, CNGA1, KCNN3, CHRM4, PDE4A, EFNB1, FXYD1, PTCHD3, PAM, VWF,
PTPRD, SLC24A1, SESTD1, FGF3, DRGX, PYY, RAP1GAP2, TFAP2A, ST8SIA2, VIPR1, HES5, FZD10, NCALD, PORCN, GAL3ST1, SLC32A1, MIR183, GNB4, OLIG3, PTPN11, KIFC2, RASA1, CLCA4, EMX1, KCNJ2,
MIB1, ACTL6A, HOMER1, INVS, PDE6C, CR1, GFI1, NSF, MATN3, TSPAN31, BAG2, SORBS3, GPR176, VAMP1, RGS7BP, GAST, OPRL1, PCLO, IGLJ3, NUBP1, MB, PAX2, LEP, AMN1, EFNA3,
GUCY1B2, FGFR3, GUCY1A2, AP5Z1, SEMA3D, H3-7, CALCB, ATP6V1E1, PPEF2, FKTN, NDRG4, CLEC3A, CDH1, GDF15, MAPK14, HTR1A, H3-3B, H3-3A, DYNC2LI1, RAB3A, TF, GPR35, FGF13, SIRT2, NAIP,
RPL4, SLC8A1, CACNA1D, SPAST, ATL3, F8, EPHB2, KCNQ5, CLCA2, PLEK, CDH11, APOL3, ATP2B2, RNASEH2A, MBTPS1, HMG20B, DCC, GUCA1B, CDNF, SCNN1A, SLC4A7, CCR5, PIK3CB, EBF4, VIM,
PTPN12, ATP2B1, IGF1R, NFATC4, GNB3, TTLL6, CTDP1, TRANK1, KCNJ8, ADCY1, GUCY2F, BCL2L11, PGF, STX1A, GFRA2, H2BC21, ZHX2, EFNB2, ANKRD27, DIAPH1, EVI2A, NDUFA9, ATP11A, RP1L1, RPAIN,
NAGA, S100A4, LTF, PXN, MIF, LRRC3B, SGCZ, TUBB, RASSF2, PTCH2, RICTOR, CAV2, IFT54, SEC24A, GLS, MLF2, ELAVL1, TNR, TFAP2E, FGF10, PHYH, BMP8B, RLBP1, EML5, CBLN1,
SOCS3, EDDM3B, HOXA4, NUMBL, HBG2, BTNL2, CAV1, TARDBP, DACH1, FYN, EDC4, APCS, ANGPT1, TACR3, KRT15, BEST1, CAST, GJC3, NR2E3, SEPTIN9, PRKCA, IVD, MANBA, GRXCR1, BEST2,
CASK, PDC, NAT14, PPP1R1C, PTPRF, ARRB1, MUM1, SRRM1, GRIN2C, F2, SQOR, OR1D2, ERMN, PRDM8, NXNL1, PITPNM2, PREX2, SEMA5B, IGSF8, CACNA2D3, RTP1, ASMT, SV2B, IRX1, IFT140,
CTXN1, IFT52, CNRIP1, PCDH20, ABI3BP, KIF20B, SON, ABLIM1, CABP2, IRX6, GLRA1, NOCT, CPLX1, GPSM2, RPE65, SRPX2, DLX1, CAMK4, KIF17, CDH4, PAH, AGAP2, GNAQ, PNMA2, CNGB3,
PIK3CG, DCX, ITPR3, MAP1A, TTC8, ADAM21, PLXDC2, OR51E1, EMX2, GDF11, HNRNPR, PDE6G, CDH15, GUCY1A1, RGS1, RASGRP4, KLF6, HES6, PPM1G, CAPZA1, SH3GL2, PDE9A, LHX4, CDH9, CHD7,
NAV2, IFT57, SIM2, ATP5MC3, TET3, PDE1A, FOXG1, GUCY1B1, CDH10, CITED2, ERC2, SLC22A20P, CAPS, SLC24A4, ABHD6, GOPC, UNCX, PDE6A, CNTLN, KIFAP3, IL1RAPL1, HTR2A, NDUFA12, CROCC, COLQ,
CYP26B1, CNTN4, CATSPER2, LRRC4, NEU4, SEMA4C, HSPA8, IGKV1-17, CSAD, LIN7C, SEMA4B, DMBX1, DDB1, BIN3, SLC1A6, DNMT3A, KCNN2, RGS20, CELSR2, NTNG2, PARP3, RNF25, GNAT2, SIGMAR1, RBPJL,
SLC4A10, SV2C, MPDZ, GPSM1, ISL2, NRDC, CELF4, ABAT, ENTPD5, GNRHR, GRIK4, PLXNB2, SYT3, PRDM1, NOTCH2NLA, NOTCH2, PTF1A, PRKAR2B, KIF3B, TAC4, CRBN, AIPL1, TOM1, ABCA4, TUBB2A,
HEY2, PRCD, CELSR1, RGS2, UGT2A1, POLDIP3, NPR2, DNM3, HACD1, FST, ARRB2, MAP6, FOXN4, ATP1A3, HOMER2, KCNH6, ERC1, DARS1, CETN2, NRG2, FGFRL1, PCDH10, CDH7, SEMA4A, RGS10,
SIRT5, TPH1, BBS7, SLC18A2, TAAR1, SIAH2, YWHAH, SIRT7, PANX2, AKTIP, TFEC, ADRB2, NUBP2, UAP1, XPR1, ARR3, SLC26A4, SYNJ1, SPRY4, GRIN1, EDDM3A, COL8A2, GCAT, DOK5, SIRT4,
CDH19, SHOX2, VANGL2, SCN7A, CLCA1, LIN7A, BAG1, KCNJ9, GLS2, SHANK2, DOCK6, DNAAF11, MYO1F, CLSTN2, TANK, RGS19, EMILIN1, CREBBP, CNR2, BMP5, OLFM4, HIPK2, AQP6, LY6H, SAG,
OCM2, ZIC1, USH2A, TAAR5, CSN3, DVL3, RORB, CACNA1S, PROK2, LMO1, HNRNPM, NLGN2, B9D1, MOB4, TRNAU1AP, CNNM4, ATP7A, MAS1, PLCD1, RERE, LGI2, DLX3, SEMA5A, PDE2A, NOB1,
NDUFAF2, CACNA1G, DGCR8, DDX52, PRUNE2, HECW1, SCRT1, RAPGEF3, HPCA, NRXN1, TPM3, PRDX6, GATA2, ALDH1A3, ATL1, MAP3K6, CNTN6, IAPP, NDUFB9, HYCC1, MYBL1, ATP6V1B2, OCA2, OTOS, PTPRN,
TMIE, PROKR2, FARP2, UBIAD1, ATP2B3, SIRT1, CDK20, SIRT6, ALX4, MALL, STRN4, APLP1, SHC3, ZYX, PPP1R12A, TRO, KDM6B, ADIPOR1, PSMA2, RYK, MEGF10, SNAP91, NDN, GPR79P, TMEM259,
PLEKHB1, KCNB2, MSX1, POU3F3, UNC13B, NUCB2, PKD1L3, WNT1, SENP1, BNIPL, STAT1, NPFF, LOX, FZD7, GPR68

Gene set: peripheral nerve
The peripheral nerves include the 12 cranial nerves, the spinal nerves and roots, and what are called the autonomic nerves that are concerned specifically with the regulation of the heart muscle, the muscles in blood vessel walls, and glands. (BRENDA Tissue and Enzyme Source Ontology, BTO_0001027)
